Organism: Homo sapiens
Source: Harmonizome dataset GeneSigDB Published Gene Signatures
Set type: PubMedID
Association: gene-PubMedID associations by PubMedID of publication reporting gene signature
Measurement: association by data aggregation

Genes (25):
- THBS1 (thrombospondin 1)
- PROS1 (protein S)
- ITGA6 (integrin subunit alpha 6)
- MVD (mevalonate diphosphate decarboxylase)
- MYLK (myosin light chain kinase)
- MPO (myeloperoxidase)
- LGALS1 (galectin 1)
- ABCC3 (ATP binding cassette subfamily C member 3)
- UQCRFS1 (ubiquinol-cytochrome c reductase, Rieske iron-sulfur polypeptide 1)
- FKBP1B (FKBP prolyl isomerase 1B)
- HMMR (hyaluronan mediated motility receptor)
- FYB1 (FYN binding protein 1)
- EFCAB13 (EF-hand calcium binding domain 13)
- GP5 (glycoprotein V platelet)
- GNAZ (G protein subunit alpha z)
- HBG2 (hemoglobin subunit gamma 2)
- FCER1G (Fc epsilon receptor Ig)
- DHCR24 (24-dehydrocholesterol reductase)
- GNG11 (G protein subunit gamma 11)
- F13A1 (coagulation factor XIII A chain)
- MEF2C (myocyte enhancer factor 2C)
- EMILIN1 (elastin microfibril interfacer 1)
- TPSAB1 (tryptase alpha/beta 1)
- HGD (homogentisate 1,2-dioxygenase)
- PPBP (pro-platelet basic protein)

Set: 15246160-table1
Study: PMID:15246160
Link: http://genesigdb.org/genesigdb/signaturedetail.jsp?signatureId=15246160-table1
